# axillary sclerite

Organism: Drosophila melanogaster
Source: FlyBase phenotype annotations (phenotypic class, or the anatomical structure affected)

One of a small group of small sclerites in the middle and posterior of the wing hinge that function in articulation of the wing. Except for the proximal region of the 4th axillary sclerite, they are hairless.

Genes whose perturbation gives this phenotype (1):
- Ddc (Dopa decarboxylase): Ddc<2> PMID:826448; Ddc<5> PMID:826448; Ddc<1> PMID:826448; 4 more

Further genes annotated to more specific terms (1):
- sgg (shaggy)

Identifier: FBbt:00004737
Synonyms: pterale
Parent terms: is a wing sclerite
Child terms with annotated genes: 1st axillary sclerite (1); 2nd axillary sclerite (1); 3rd axillary sclerite (1)
